microRNA set: SSH2
Species: Homo sapiens
Database: miEAA, NPInter mature

microRNAs (26):
- hsa-miR-1224-3p
- hsa-miR-1248
- hsa-miR-130a-3p
- hsa-miR-130b-3p
- hsa-miR-145-3p
- hsa-miR-155-3p
- hsa-miR-16-2-3p
- hsa-miR-186-3p
- hsa-miR-195-3p
- hsa-miR-26a-2-3p
- hsa-miR-301a-3p
- hsa-miR-301b-3p
- hsa-miR-3065-3p
- hsa-miR-338-3p
- hsa-miR-370-3p
- hsa-miR-4295
- hsa-miR-454-3p
- hsa-miR-466
- hsa-miR-488-3p
- hsa-miR-493-3p
- hsa-miR-501-3p
- hsa-miR-502-3p
- hsa-miR-5195-3p
- hsa-miR-545-3p
- hsa-miR-551b-3p
- hsa-miR-603
